Set: hemocyte development (GO:0007516)
Species: Drosophila melanogaster
Database: FlyEnrichr library GO Biological Process GeneRIF
Set type: genes linked to the term through PubMed papers that mention both

Genes (10):
- Adgf-A (Adenosine deaminase-related growth factor A)
- betaTub97EF (beta-Tubulin at 97EF)
- Egfr (Epidermal growth factor receptor)
- Graf (GTPase regulator associated with FAK)
- His2Av (Histone H2A variant)
- hop (hopscotch)
- p38b (p38b MAP kinase)
- Pvr (PDGF- and VEGF-receptor related)
- sd (scalloped)
- Tig (Tiggrin)
